NT5C2 (Homo sapiens): relations recorded in MSigDB transcription factor motif sets

NT5C2 has its expression controlled by ETS1; ETS2; ETV4; FOXO4; SOX9; STAT5A; STAT5B.